triplex DNA binding
Homo sapiens, Gene Ontology annotations

Binding to a DNA triple helix. The formation of triple helical DNA has been evoked in several cellular processes including transcription, replication, and recombination.

Identifier: GO:0045142
Parent terms: is a DNA binding
Aspect: molecular function
Evidence codes: IDA direct assay

Genes annotated directly (2):
- DDX11 (DEAD/H-box helicase 11): enables, IDA PMID:26503245
- DHX9 (DExH-box helicase 9): enables, IDA PMID:24049074
